Phenotype: normal level of glucose-repressed gene mRNA during vegetative growth
Species: Schizosaccharomyces pombe
Database: PomBase single-locus phenotype annotations
Description: A cell phenotype observed in the vegetative growth phase of the life cycle in which the amount of one or more glucose-repressed mRNAs measured in a cell is normal (i.e. indistinguishable from wild type). Glucose-repressed mRNAs are transcribed from genes whose transcription is negatively regulated when glucose is present.
Identifier: FYPO:0005280
Synonyms: normal level of glucose starvation gene mRNA during vegetative growth; normal level of glucose starvation gene RNA during vegetative growth; normal level of glucose starvation gene transcripts during vegetative growth; normal level of glucose-repressed gene RNA during vegetative growth; normal level of glucose-repressed gene transcripts during vegetative growth
Parent terms: is a normal RNA level during vegetative growth

Genes whose perturbation gives this phenotype (1):
- tor2 (TORC1 serine/threonine protein kinase Tor2): tor2-ts6 (amino_acid_mutation, Not assayed or wild type, transcript expression level) PMID:17261596; tor2-ts10 (amino_acid_mutation, Not assayed or wild type, transcript expression level) PMID:17261596
